Slc6a17
Mus musculus, miEAA, NPInter mature

microRNAs (8):
mmu-miR-1839-3p mmu-miR-1966-5p mmu-miR-196a-5p mmu-miR-196b-5p mmu-miR-210-3p mmu-miR-294-3p mmu-miR-331-3p mmu-miR-877-3p
